Gene set: mmu-miR-466f
Species: Mus musculus
Database: Enrichr library TargetScan microRNA 2017
Set type: predicted targets of a microRNA
Resource: http://www.targetscan.org/

Genes (796):
Dcc, Abhd2, Abi2, Acaca, Acbd4, Ackr4, Actr2, Acvr1, Acvr1c, Acvr2b, Adam11, Adam19, Adam22, Adarb1, Adat2, Adcy1, Adgrf2, Adprhl1, Afap1, Aff1, Aff2, Aff3, Agap1, Agfg2, Ago2,
Ago4, Agpat5, Ahnak2, Ahsg, Ajap1, Akap11, Akt2, Aldh1a2, Aldh8a1, Alg10, Alg14, Alpk3, Amer3, Angptl2, Ank, Ankrd12, Ankrd35, Ankrd52, Ap1s2, Ap4e1, Apoa5, Apol7a, Apool, Appl1, Arap1,
Arf3, Arfgef2, Arhgap18, Arhgap21, Arhgap26, Arhgap39, Arhgap5, Arhgef17, Arhgef38, Arhgef7, Arih1, Arl11, Arl15, Arpin, Ascl4, Atp1a4, Atp2b3, Atp8a1, Atp8b3, Atrx, Atxn1, B3glct, B4galnt1, B4galt4, Baalc,
Baz2b, Bdkrb2, Bend3, Bgn, Bin2, Blcap, Blnk, Bmpr2, Bnc2, Brd4, Brsk2, Btg2, C11ORF45, C16ORF52, C17ORF75, C17ORF82, C1ORF21, C1ORF226, C1QTNF8, C1rl, C2ORF73, C3ORF70, C7ORF71, C9ORF152, Cab39,
Cacna1e, Cacng7, Calcoco1, Camk2a, Camta1, Capn6, Card10, Carns1, Ca3, Cavin4, Cc2d1b, Ccdc107, CCDC140, Ccdc170, Ccdc28a, Ccdc60, Ccnd1, Ccni, Ccsap, Cd276, Cd40lg, Cdc27, Cdh13, Cdr2l, Cebpb,
Celf4, Celf5, Cep68, Cfap20, Cfap44, Chlsn, Chn1, Chp2, Chrm3, Chst1, CHST6, Cisd3, Clcn6, Clec2l, Clec3a, Clip4, Clk3, Clock, Clvs2, Clybl, Cnn1, Cnnm4, Cnot6, Cntn5, Coa4,
Col4a3, Col4a4, Col5a2, Col6a1, Col6a6, Corin, Cox10, Cpeb3, Cplx3, Cpped1, Cpsf6, Cpt1b, Creb1, Creg1, Crtc3, Csmd1, Csnk1e, Ctdsp2, Ctnnb1, Cul1, Cul4a, Cul5, Cx3cr1, Cxcl11, CXORF36,
Cygb, CYP2J2, Cyth3, Dcun1d2, Ddx3x, Ddx55, Dennd1b, Dennd2c, Derl1, Dio2, Disc1, Dlg2, Dlgap1, Dlgap2, Dlx6, Dmac1, Dmd, Dmpk, Dmrt2, Dnai2, Dnajb5, Dnajc11, Dnal1, Dph5, Dpp10,
Dvl3, Dzip1, E2f6, E2f7, Ebf1, Efcab9, Efna5, Efr3b, Egln1, Ehf, Eif2a, Eif2b1, Elavl3, Elf5, Elfn1, Elfn2, Elk4, Enah, Enpp1, Eogt, Ep300, Epas1, Epb41l1, Epm2aip1, Erp27,
Esr1, F5, Fam161a, Fam163a, Fam167a, Fam222a, Fbrs, Fbxo32, Fbxo9, Fbxw11, Fcamr, Fcrl1, Fech, Fermt1, Fermt3, Fgf23, Fgfrl1, Fhip2a, Fhl1, Flacc1, Fli1, Flt4, Fmnl3, Fndc3a, Fndc3b,
Foxa1, Foxn3, Frem2, Frmd4a, Frmd4b, Fsd1l, Fubp3, Fzd4, G3bp2, Gabbr2, GABPAP, Gabrb3, Gabrg2, GALNT8, Gcfc2, Gcm2, Gcnt1, Gfra1, Gigyf1, Gja3, Gjd3, Glce, Glis3, Gls, Glul,
Gna12, Gna13, Gnai3, Gnaz, Gnb1l, Gnb4, Golt1a, Got2, Gpc6, Gpd1l, Gpn1, Gpn3, Gpr156, Gpr180, Gpr62, Grik3, Grin3a, Grm5, Gsr, H1f0, H2bc21, H3c1, Hdac4, Heatr1, Hephl1,
Hhex, Hhip, Hnrnpa3, Hpdl, Hpse2, Hsph1, Htr2c, Hycc1, Iars2, Ica1, Ift54, Igf2bp1, Igfbp5, Ikzf2, Il10rb, Ina, Ing1, Inka2, Inpp4a, Insm1, Ipmk, Ipo5, Iqce, Iqcj, Irx2,
Itga11, Itga2, Itgb7, Itpk1, Itpkb, Jade1, Jade2, Josd1, Kash5, Katnal1, Kazn, Kcne1, Kcnh1, Kcnh2, Kcnj12, Kcnj14, Kcnk10, Kcnn3, Kcnq3, Kcnq4, Kctd13, Kctd15, Kctd16, Kif1a, Kif5a,
Klf4, Klf5, Klhl31, Kmt5a, Krt33b, Ksr2, Lamb2, Lbx1, Ldlrad4, Ldlrap1, Lep, Letm1, Lhx6, Limk1, Lipg, Lmf1, Lmx1b, Lpcat2, Lpin2, Lpo, Lpp, Lrp8, Lrrc10, Lrrc15, Lrrc27,
Lrrc55, Lrrk1, Lsm3, Ltbr, Lyst, Lyve1, Mad2l2, Mafb, Mal2, Maml3, Map2k7, Map3k1, Map3k5, Map7d3, Mapk4, Mapk6, Marchf1, Masp2, Matn1, Mavs, Mbnl3, Mcu, Mdfic, Mdga1, Meis2,
Mettl8, Mex3b, Mfap3l, Mfap5, Mgrn1, Miga1, Mlc1, Mlec, Mllt1, Mmp14, Mmp20, Mro, Mrpl17, Mrpl46, mt-Tp, Mtcl1, Mtus1, Mtus2, Muc13, Mucl3, Mxd4, Myh9, Myorg, N4bp3, Naa30,
Nadk, Naif1, Nanos1, Nap1l1, Nat8l, Nav1, Nav3, Ncam1, Ncan, Ndfip2, Ndn, Ndufab1, Ndufb4, Negr1, Neurod2, Neurog2, Nfasc, Nfatc2ip, Nfe2l1, Nfia, Nfkbie, Nhsl1, Niban1, Nin, Nkx3-1,
Nle1, Nme7, Nmrk2, Cnp, Npr3, Nr4a3, Sf1, Nrcam, Nsd1, Ntng1, Nxf2, NXF2B, Nxph3, Oas1b, Oaz3, Ogfod1, Ogn, Or4c12, Osbp2, Osbpl9, Otp, Otud1, Otud4, Otx1, Oxnad1,
P2rx1, P4hb, Pakap, Pank1, Pappa, Pard6b, Parp8, Parpbp, Patl1, Pbx3, Pcdh11x, PCDH11Y, Pcdha1, Pcdha10, Pcdha11, Pcdha12, Pcdha2, Pcdha3, Pcdha4, Pcdha5, Pcdha6, Pcdha7, Pcdha8, Pcdha9, Pcdhac1,
Pcdhac2, Pcgf3, Pcnx2, Pde10a, Pde7a, Peg10, Pex3, Pgap1, Pgr, Phactr2, Pheta1, Phf6, Pigk, Pip4k2a, Pip4k2b, Pitpnb, Pitpnm2, Plcb4, Plcxd3, Plp1, Pou2f1, Pou2f2, Pou3f4, Pou6f1, Ppm1a,
Ppp1r12c, Ppp1r14c, Ppp2r2c, Ppp4r3b, Prdm8, Prg4, Prpf4b, Prr14l, Prr15l, Prrc1, Prrc2b, Prrg2, Psmd3, Psmd5, Psme3, Ptgfrn, Ptpn9, Ptpre, Ptprj, Rab14, Rab22a, Rab37, Rab3gap2, Rab7, Rad50,
Rad51b, Ralbp1, Ralgds, Rap1gap, Raph1, Rara, Rassf2, Rbbp8nl, Rbm12b1, Rbm17, Rbm33, Rbpms2, Rcor3, Reg4, Rflnb, Rgl1, Rgs7bp, Rhou, Ric8b, Rigi, Rimbp2, Rin2, Rnase13, Rnd2, Rnf111,
Rnf169, Rnf34, Rpp14, Rpp25, Rptor, Rtn4rl1, Runx3, Samd4, Samd4b, Sap30l, Saxo2, Scamp1, Scml4, Scn2a, Scn5a, Scrt2, Scube2, Sec11a, Sec63, Selenoi, Selenok, Sema3d, Sema4d, Sema4f, Sema5a,
Sema6a, Senp2, Senp7, Sertm1, Setd2, Sfmbt2, Sh2d3c, Sh3bgrl, Sh3pxd2a, Sh3rf3, Shc2, Shc3, Shisa9, Shroom3, Siah3, Sin3b, Sirpa, Ski, Slc12a7, Slc17a4, Slc17a6, Slc1a2, Slc25a12, Slc25a27, Slc26a7,
Slc36a2, Slc41a1, Slc44a1, Slc45a4, Slc47a1, Slc4a8, Slc66a2, Slc6a17, Slc6a3, Slc8a3, Slc9a5, Slitrk3, Slmap, Smad2, Smad3, Smg6, Smpx, Smtn, Smtnl2, Smyd5, Sncg, Sned1, Snx18, Sorcs2, Sort1,
Sox21, Sp1, Sp8, Spag6, Spata6l, Spin4, Spock1, Spock2, Spon1, Sppl3, Sprr4, Spx, Srp72, Ssh2, St3gal5, St8sia1, Stat6, Stk32c, Stk4, Stx18, Stxbp5l, Sucla2, Syt10, Syt11, Syt14,
Tacc1, Taf10, Tal1, Tank, Tbc1d1, Tbc1d22b, Tbl1x, Tbx15, Tbx2, Tbx21, Tcf20, Tead1, Tenm1, Tent5a, Tent5c, Tet1, Tex22, Tfec, Tgfbr3, Thap3, Thbs2, Thsd4, Tjp2, Tle4, Tlx1,
TMEM133, Tmem150a, Tmem150c, Tmem151b, Tmem167b, Tmem201, Tmem237, Tmem263, Tmem50a, Tmem64, Tmem65, Tmem80, Tmem82, Tmod1, Tmtc3, Tnfrsf12a, Tnfsf15, Tnpo2, Tns3, Tob2, Tppp, Tpst2, Trak1, Trappc13, Triobp,
Trmt61a, Trmt9b, Trp53i11, Trp53inp1, Tspan11, Tspan6, Tti1, Tubg1, Tubgcp4, Tut4, Tvp23a, Twf1, Txlnb, Txndc5, Ube2d1, Ubtf, Ubxn10, Uhmk1, Ulk1, Unc13a, Unc13b, Unc5a, Unc5c, Unc5d, Usf3,
Usp10, Usp38, Usp46, Utrn, Uvrag, Vapb, Vat1l, Vax1, Vps36, Vsig10, Wars1, Wdfy3, Wdr35, Wdr43, Wnt5a, Wscd1, Xpo4, Ybey, Yeats2, Yod1, Zbtb18, Zbtb43, Zc3h12c, Zc3h6, Zdhhc21,
Zdhhc22, Zdhhc3, Zfand3, Zfp24, Zfp365, Zfp592, Zfp609, Zfp629, Zfp652, Zfp661, Zfp691, Zic1, Zmynd11, ZNF236, ZNF248, ZNF251, ZNF585B, ZNF831, Zranb2, Zswim6, Zxdb
